# Secondary Metabolite Biosynthetic Process (GO:0044550)

Organism: Homo sapiens
Source: Enrichr library GO Biological Process 2026
Set type: genes annotated to a Gene Ontology biological process
Resource: http://www.geneontology.org/

Genes (9):
TRPC1 BDH2 CITED1 OCA2 ASIP TYRP1 MC1R TYR CYP1A2
